GO term: tRNA decay
Species: Saccharomyces cerevisiae S288C
Database: Gene Ontology annotations
Description: The chemical reactions and pathways resulting in the breakdown of tRNA, transfer RNA, a class of relatively small RNA molecules responsible for mediating the insertion of amino acids into the sequence of nascent polypeptide chains during protein synthesis.
Identifier: GO:0016078
Synonyms: tRNA breakdown; tRNA catabolic process; tRNA catabolism; tRNA degradation
Parent terms: is a tRNA metabolic process; is a RNA catabolic process
Child terms with annotated genes: tRNA surveillance (16)
Aspect: biological process
Evidence codes: IDA direct assay; IEA electronic annotation

Genes annotated directly (2):
- MET22 (3'(2'),5'-bisphosphate nucleotidase): involved in, IDA PMID:31619505; IEA
- XRN1 (chromatin-binding exonuclease XRN1): involved in, IDA PMID:21632824; IEA

Further genes annotated to more specific terms (16):
AIR1, AIR2, CSL4, DIS3, MTR3, MTR4, PAP2, RRP4, RRP40, RRP42, RRP43, RRP45, RRP46, RRP6, SKI6, TRF5
